adenosine biosynthetic process
Escherichia coli K-12, Gene Ontology annotations

The chemical reactions and pathways resulting in the formation of adenosine, adenine riboside, a ribonucleoside found widely distributed in cells of every type as the free nucleoside and in combination in nucleic acids and various nucleoside coenzymes.

Identifier: GO:0046086
Synonyms: adenosine anabolism; adenosine biosynthesis; adenosine formation; adenosine synthesis
Parent terms: is a adenosine metabolic process; is a purine ribonucleoside biosynthetic process
Aspect: biological process
Evidence codes: IMP mutant phenotype

Genes annotated directly (1):
- purA (adenylosuccinate synthetase): acts upstream of or within, IMP PMID:9115248
